Transcription factor: BNC1 (basonuclin zinc finger protein 1)
Species: Homo sapiens
Database: ChEA3 tissue library, muscle
Content: genes co-expressed with the factor in samples of this tissue

Co-expressed genes (300):
LRP2, NHERF1, MEX3C, WT1, PTPRF, TBX18, SND1, PDIA3, SEC23B, RHPN2, GTF2E2, ERO1A, TNFRSF10B, COPB1, KIAA0753, SS18, PGM2, HSP90B1, RNF145, NUDCD1, LRRC42, EPS8L1, SUCO, FNDC3A, TMEM123,
COPB2, PDIA6, IKBIP, TNFRSF10D, CES5AP1, PI4K2B, TMBIM6, LRRC59, CKAP4, CLIC1, P4HA1, RNF4, ARCN1, NECTIN3, PODXL, PLK2, KLK5, SHC1, PDIA4, TMED7, BBX, MSN, PLEKHA8, STT3A, TWF1,
CNOT8, TBL2, SYT1, GDI2, HPS3, DPY19L1, SSR3, ALG2, ADSS2, DNAJC1, RPN1, BTG3, PGAM1, TRIM5, LMAN1, ARF3, CALR, SERPINE1, XPNPEP1, ENC1, PTPN9, UBE2Z, UNC119, IGF2BP2, WWC2,
SEC24D, CAP1, EIF2AK4, ERI1, PRKCI, ZDHHC20, MINPP1, SCRN1, RIPK2, ACTG1, LDAH, MYRF, ATP2C1, ADPGK, GANAB, YEATS2, LPIN2, XRN2, KDM5B, PRRC1, TMEM263, ACLY, TPM4, AK4, TMEM171,
VEGFC, AK4P1, PGM3, COPG1, SEC31A, ACTR3, PIK3CD, SERPINB8, DDX50, TMEM50A, RAP1GDS1, ARSJ, P4HB, RP11-686D22.3, SPRR2F, ADAMTS6, PAPSS1, CALU, SEC24A, TOM1L1, KIRREL1, DDOST, ALDH18A1, RAI14, STK26,
HSPA13, YIPF5, VIM, PLOD1, ARHGEF18, FZD6, SERP1, SRP72, CAPZA1, VANGL1, HIF1A, SLBP, TMED10, SLC39A6, RPN2, GNB1, ENO1, SINHCAF, LRRC17, GALNT7, INSYN2B, CLTA, TMSB10, GGH, L3MBTL3,
MAP4K4, TM9SF3, TMED7-TICAM2, LUZP1, P4HA2, ITLN1, MYEOV, E2F7, TMEM39A, AEN, ISY1-RAB43, CAPRIN1, COPA, SURF4, CANX, ARFGAP3, PSEN1, EXT2, PLCB3, PFN1, AMPD2, CAND1, GLB1, NAP1L1, CORO1C,
SEC61A1, TUBA1C, TMEM87B, FLNB, TRIM27, MSANTD3-TMEFF1, ACTN4, CDR2, PPP1R18, UBA6, ELF4, TOR1A, ALCAM, DYNC1I2, RIC8A, FAF2, CNPY3, NRAS, PDCD6IP, CFL1, DIAPH3, PDE10A, EPHB2, TGIF1, EDEM1,
GOLM1, EXTL2, CNN3, MANF, RAB8A, ELK3, CDC50A, RAB38, TM2D2, PARP4, CMTM6, ASCC3, M6PR, ADAM10, PPIB, BBS7, GNAI2, KDELR1, TMED9, ELOVL1, PDGFC, ACTB, ACTR2, MGAT2, HNRNPF,
BCAT1, COTL1, ANXA2P2, VASP, TDP1, TMED2, ZDHHC13, KIF7, NPHS1, AP2M1, MEAK7, CNN2, VAV2, KIF3C, IQGAP1, CANT1, TM9SF2, FN1, ITGB1, ADAR, SLC71A2, SRGN, WDR1, ENTPD7, PAWR,
SV2A, FRMD6, ECT2, TARS1, SEC24C, ELOVL5, DNAJB11, EMP3, RHOC, TVP23C-CDRT4, SNX7, ULBP3, ERCC2, PRR5L, C5orf15, XPO6, GPR161, MPZL1, APP, BMAL2, GFPT2, SEPTIN2, UAP1, SRSF9, HS2ST1,
KDELR2, CDR2L, WDR45B, RBMS1, MTHFD1L, ARPC5, CHSY1, SEC14L2, SH3GL1, FTSJ1, TMX1, NANS, ARF4, MSANTD3, ERP44, ASAP2, NUDT11, TXNDC12, RRBP1, PTTG1IP, ATP1B3, IKBKE, ZNF300, RAB5A, FXYD5
